# Zfp653 (zinc finger protein 653)

Organism: Mus musculus
Source: DoRothEA, low-confidence levels D and E
Confidence scale: A (highest, curated) to E (lowest, predicted from motifs or co-expression)

Confidence E, negative mode of regulation (459):
2310033P09Rik Abcf3 Acd Adat3 Adck5 Adprs Adrm1 AI837181 Aip Ajm1 Akap8 Akt1s1 Ambra1 Ankmy1 Ankrd54 Anks3 Antkmt Ap3d1 Ap4m1 Ap5z1 Araf Arfgap2 Armc5 Armc6 Armc7
Arpc4 Aspscr1 Atg4d Atp13a1 Aup1 Axin1 B9d2 Bag6 Bap1 Bcl7b Bglap Bglap2 Bglap3 Bicra Brms1 Bud13 C030006K11Rik Cacfd1 Cactin Camta2 Cc2d1a Ccdc12 Ccdc157 Ccdc22 Ccdc24
Ccdc61 Ccdc9 Ccnq Ccs Cd2bp2 Cdk11b Cdk9 Cenpt Cep89 Cfap410 Cherp Chmp1a Chmp7 Ciao3 Ciz1 Clasrp Cnot3 Coa3 Commd5 Crtc2 Ctbp1 Ctdp1 Ctdsp1 Cxxc1 Cyth2
Daxx Dcaf15 Dda1 Ddx23 Ddx39a Ddx41 Ddx56 Deaf1 Dedd2 Dennd6b Dgat1 Dguok Dhps Dhx16 Dhx30 Dhx34 Dmtn Dnajb12 Dnajb2 Dnajc17 Dnal4 Dnttip1 Dohh Dpm2 Drg2
Dtx2 Dtx3 Dus3l Dvl1 Dxo Dyrk1b E4f1 Eefsec Ehmt1 Eif2b2 Eif2b4 Eif3g Elof1 Emc9 Enkd1 Eps8l2 Ess2 Etfdh Evi5l Fam193a Fam98c Fastk Fbrs Fbrsl1 Fbxl12
Fbxo46 Fbxw5 Fbxw9 Fiz1 Fkrp Flii Flywch2 Foxp4 Ftsj3 Fxr2 Fzr1 Gfer Gga1 Git1 Gmeb2 Gpaa1 Gpkow Grk6 Gsk3a Gtf2f1 Gtf3c5 Gtpbp6 Hagh Haus8 Hexd
Hgs Hras Hsf1 Hspbp1 Idh3g Ighmbp2 Ilkap Ints1 Ints11 Ints15 Irf2bp1 Jmjd4 Kat8 Kctd13 Kctd17 Klc2 Klhl26 Kmt2b Kri1 L3mbtl2 Lcmt1 Lemd2 Leng1 Lin37 Lin7b
Lmf2 Lrfn3 Lrrc42 Lrrc73 Lrwd1 Mad1l1 Magix Map2k7 Map3k10 Mapk7 Marchf9 Mark4 Mbd1 Mbd3 Mblac1 Mcm7 Mcoln1 Mcrip2 Med15 Med16 Men1 Mepce Mettl25b Mettl26 Mgrn1
Mib2 Mier2 Miga2 Mllt1 Mlst8 Mob2 Mrgbp Mrpl28 Mtg2 Mus81 Mutyh Mypop Mzf1 Naa60 Ncaph2 Ncoa5 Nelfa Nelfe Nfkbil1 Noc4l Nosip Nploc4 Nprl3 Nr1h2 Nr2c2ap
Nt5c Nt5c3b Nubp2 Odf2 Ogfod3 Otud5 Paf1 Pak4 Pank4 Paox Pard6a Paxx Pcif1 Pcnx3 Pcsk4 Pde3b Pef1 Pex16 Pfkl Phf1 Phf23 Phkg2 Phldb3 Phrf1 Pias4
Pigq Pih1d1 Pin1 Pin1rt1 Pinx1 Pip5k1c Pip5kl1 Plekhj1 Plekhn1 Pmf1 Pmpca Pnpla6 Polr2i Polrmt Ppp1r10 Ppp1r12c Ppp1r35 Ppp1r37 Ppp1r3f Ppp2r5b Ppp6r1 Ppp6r2 Pqbp1 Prcc Prkrip1
Prpf31 Prr14 Ptdss2 Ptov1 Pusl1 Qpctl Rab11b Rabac1 Rabep2 Raly Ranbp3 Rangap1 Rangrf Rassf7 Rbm10 Rce1 Rela Rexo1 Rexo4 Rfng Rfx1 Ring1 Rmc1 Rmnd5b Rnaseh2c
Rnf126 Rnf25 Rnf5 Rnps1 Rpl13 Rpl18 Rps15 Rps19 Rps6kb2 Sac3d1 Sap30bp Sart1 Sbf1 Scaf1 Scand1 Scap Scyl1 Sdf4 Sdhaf1 Sdhaf2 Senp3 Sertad3 Sf3a2 Sgf29 Sgta
Sh3glb2 Sharpin Shf Sirt6 Skic2 Slc25a38 Slc2a8 Slc35h1 Slc39a3 Slc66a1 Smarcb1 Smpd2 Snapc2 Snapc4 Spata2l Spata33 Sphk2 Spindoc Spout1 Sprn Srcap Srrt Ssna1 Ssu72 Stard3
Stk11 Stk11ip Strn4 Stub1 Stx5a Sugp1 Supt5 Surf2 Taf6l Taok2 Tbc1d10b Tbc1d17 Tbc1d25 Tbl3 Tcea2 Tcf25 Tcf3 Tcof1 Tepsin Tesk1 Tfeb Tfpt Thap4 Thap7 Thg1l
Thoc6 Thop1 Timm13 Timm17b Timm44 Timm50 Tmem115 Tmem161a Tmem222 Tmub1 Toe1 Tollip Tom1 Top1mt Tpra1 Tprn Tradd Trappc12 Trappc14 Trim11 Trim28 Trim39 Trir Trmt2a Tsnaxip1
Tssc4 Tusc2 Ubald1 Ube2j2 Ube2m Ube2s Ube2z Ubxn1 Uck1 Ulk1 Unk Use1 Usp20 Vps37c Vps4a Vps51 Vrk3 Wdr13 Wdr24 Whr1 Wiz Xab2 Xrcc1 Ydjc Yipf2
Yju2 Yju2b Zbtb17 Zc3h18 Zfand2b Zfp282 Zfp335 Zfp341 Zfp358 Zfp408 Zfp41 Zfp414 Zfp444 Zfp513 Zfp524 Zfp553 Zfp574 Zfp628 Zfp672 Zfp688 Zfp746 Zfp764 Zfp764l1 Zfp768 Zfp771
Zfp777 Zfp784 Zfp787 Zfp830 Zfp865 Zfyve27 Zmynd19 Znhit2 Zscan22
